Organism: Rattus norvegicus
Source: Gene Ontology annotations
Aspect: cellular component
Evidence codes: IBA biological aspect of ancestor; IEA electronic annotation; ISO sequence orthology

Genes annotated directly (5):
- Ankrd28 (ankyrin repeat domain 28): part of, IEA; ISO
- Ppp2ca (protein phosphatase 2 catalytic subunit alpha): part of, ISO
- Ppp2r1a (protein phosphatase 2 scaffold subunit A alpha): part of, ISO
- Ppp2r2a (protein phosphatase 2, regulatory subunit B, alpha): part of, IEA; ISO
- Ppp4r4 (protein phosphatase 4, regulatory subunit 4): part of, IBA; ISO

Further genes annotated to more specific terms (53):
Cnep1r1 Ctdnep1 Hras Ier5 Itpr1 Kras Mras Nck1 Ppp1ca Ppp1cb Ppp1cc Ppp1r10 Ppp1r12a Ppp1r15a Ppp1r15b Ppp1r3a Ppp1r3b Ppp1r3c Ppp1r3d Ppp1r3e Ppp1r3f Ppp1r3g Ppp2cb Ppp2r1b Ppp2r2b
Ppp2r2c Ppp2r2d Ppp2r3a Ppp2r3b Ppp2r5a Ppp2r5b Ppp2r5c Ppp2r5d Ppp2r5e Ppp3ca Ppp3cb Ppp3cc Ppp3r1 Ppp3r2 Ppp4c Ppp4r1 Ppp4r2 Ppp4r3a Ppp4r3b Ppp4r3c Ppp4r3cl1 Ppp4r3cl2 Ppp4r3cl3 Prr3 Ptpa
Shoc2 Tox4 Wdr82

GO term: protein serine/threonine phosphatase complex
A complex, normally consisting of a catalytic and a regulatory subunit, which catalyzes the removal of a phosphate group from a serine or threonine residue of a protein.
Identifier: GO:0008287
Parent terms: is a phosphatase complex
Child terms with annotated genes: protein phosphatase type 2A complex (17); protein phosphatase type 1 complex (22); calcineurin complex (6); protein phosphatase 4 complex (9); Nem1-Spo7 phosphatase complex (2)
